Organism: Rattus norvegicus
Source: Gene Ontology annotations
Aspect: biological process
Evidence codes: IEA electronic annotation; ISO sequence orthology; ISS sequence or structural similarity

Genes annotated directly (7):
- Ap2m1 (adaptor related protein complex 2 subunit mu 1): involved in, IEA; ISO
- Dnm1 (dynamin 1): involved in, ISS; ISO
- Picalm (phosphatidylinositol binding clathrin assembly protein): involved in, ISO
- Rab22a (RAB22A, member RAS oncogene family): involved in, ISO
- Rab3b (RAB3B, member RAS oncogene family): involved in, ISO
- Rin3 (Ras and Rab interactor 3): acts upstream of or within, ISO
- Washc5 (WASH complex subunit 5): acts upstream of or within, ISO

Further genes annotated to more specific terms (5):
Als2, Chmp3, Pclo, Rab5a, Rab5al1

GO term: regulation of vesicle size
Any process that modulates the size of a vesicle.
Identifier: GO:0097494
Parent terms: is a regulation of cellular component size
Child terms with annotated genes: regulation of endosome size (5)
